PD230596
Homo sapiens, Probes & Drugs

Targets (10):
- ALDH1A1 (aldehyde dehydrogenase 1 family member A1): biochemical pActivity 4.4
- AMPC: biochemical pActivity 5.3
- HSD17B10 (hydroxysteroid 17-beta dehydrogenase 10): biochemical pActivity 4.4
- KDM4E (lysine demethylase 4E): biochemical pActivity 4.4
- LEF: biochemical pActivity 5.6
- NPC1 (NPC intracellular cholesterol transporter 1): biochemical pActivity 5.25
- RAB9A (RAB9A, member RAS oncogene family): biochemical pActivity 5.5
- RORC (RAR related orphan receptor C): biochemical pActivity 4.9
- SMN1 (survival of motor neuron 1, telomeric): biochemical pActivity 4.85
- TGR: biochemical pActivity 4.1
